# Chronic hepatitis due to cryptosporidium infection

Organism: Homo sapiens
Source: Human Phenotype Ontology gene annotations

Chronic hepatitis caused by Cryptosporidium infection that occurs in the context of unusual susceptibility to infection.

Genes with this phenotype in their diseases (5):
- IL21R (interleukin 21 receptor): cryptosporidiosis-chronic cholangitis-liver disease syndrome (OMIM:615207, 4/4)
- RFXANK (regulatory factor X associated ankyrin containing protein): Immunodeficiency by defective expression of MHC class II (ORPHA:572, frequent)
- CIITA (class II major histocompatibility complex transactivator): Immunodeficiency by defective expression of MHC class II (ORPHA:572, frequent)
- RFX5 (regulatory factor X5): Immunodeficiency by defective expression of MHC class II (ORPHA:572, frequent)
- RFXAP (regulatory factor X associated protein): Immunodeficiency by defective expression of MHC class II (ORPHA:572, frequent)

Identifier: HP:0200124
Parent terms: is a Chronic hepatitis; is a Unusual Cryptosporidium infection; is a Infectious hepatitis
